Organism: Homo sapiens
Source: Harmonizome dataset KEGG Pathways
Set type: pathway
Association: protein-pathway associations from curated pathways
Measurement: association by literature curation

Genes (40):
ALDOB, PMM1, PFKFB1, GMPPA, SORD, RDH14, AKR1B1, ALDOA, MTMR1, RDH13, PMM2, TPI1, PFKFB2, MTMR6, FPGT, LHPP, RDH11, HK3, HSD3B7, GFUS, MPI, PGM2, HK2, PFKP, HK1,
ALDOC, KHK, AKR1B10, PFKL, FCSK, FBP2, MTMR2, FBP1, RDH12, PFKFB4, GMDS, PFKM, GMPPB, PHPT1, PFKFB3

Gene set: fructose and mannose metabolism
Link: http://www.genome.jp/kegg/pathway/hsa/hsa00051.html
